Organism: Homo sapiens
Source: DisGeNET, all sources
Class: Mental or Behavioral Dysfunction

Score 0.1 to 0.3 (6):
CHN2, CPVL, SLC24A3, COL21A1, TRIM9, TMEM182

Disease: Other and unspecified reactive psychosis
UMLS: C0029516
